intracellular cyclic nucleotide activated cation channel complex
Rattus norvegicus, Gene Ontology annotations

A protein complex that forms a transmembrane channel through which cations ions may pass in response to an intracellular cyclic nucleotide binding to the channel complex or one of its constituent parts.

Identifier: GO:0017071
Parent terms: is a cation channel complex
Aspect: cellular component
Evidence codes: IBA biological aspect of ancestor; IDA direct assay; IEA electronic annotation; ISO sequence orthology

Genes annotated directly (7):
- Pex5l (peroxisomal biogenesis factor 5-like): part of, IDA PMID:19555650
- Cnga3 (cyclic nucleotide gated channel subunit alpha 3): part of, IBA; IEA; ISO
- Cnga4 (cyclic nucleotide gated channel subunit alpha 4): part of, IDA PMID:22786723; IDA PMID:7522482; IBA
- Cngb1 (cyclic nucleotide gated channel subunit beta 1): part of, IDA PMID:21809342; IDA PMID:22786723; IBA
- Cngb3 (cyclic nucleotide gated channel subunit beta 3): part of, IBA; IEA; ISO
- Cnga1 (cyclic nucleotide gated channel subunit alpha 1): part of, IDA PMID:12432397; IDA PMID:21809342; IBA
- Cnga2 (cyclic nucleotide gated channel subunit alpha 2): part of, IDA PMID:22786723; IBA
